# ovarian follicle development

Organism: Sus scrofa
Source: Gene Ontology annotations
Aspect: biological process
Evidence codes: IBA biological aspect of ancestor; IEA electronic annotation; ISS sequence or structural similarity

The process whose specific outcome is the progression of the ovarian follicle over time, from its formation to the mature structure.

Genes annotated directly (4):
- FSHB (follicle stimulating hormone subunit beta): involved in, IBA
- INHBA (inhibin subunit beta A): involved in, ISS; IEA
- LHB (luteinizing hormone subunit beta): involved in, IBA
- LHCGR (luteinizing hormone/choriogonadotropin receptor): involved in, IBA

Genes annotated directly: involved in, IEA (5):
- ZNF830 (zinc finger protein 830)
- NPR2 (natriuretic peptide receptor 2)
- NPPC (natriuretic peptide C)
- EIF2B5 (eukaryotic translation initiation factor 2B subunit epsilon)
- EIF2B2 (eukaryotic translation initiation factor 2B subunit beta)

Genes annotated directly: involved in, ISS (4):
AMH, FOXL2, KIT, SOD1

Further genes annotated to more specific terms (3):
- BMPR1B (bone morphogenetic protein receptor type 1B)
- FSHR (follicle stimulating hormone receptor)
- TNFAIP6 (TNF alpha induced protein 6)

Identifier: GO:0001541
Parent terms: is a animal gross anatomical part developmental process; part of female gonad development
Child terms with annotated genes: preantral ovarian follicle growth (1); antral ovarian follicle growth (4); follicle-stimulating hormone signaling pathway (2)
